Organism: Homo sapiens
Source: miEAA, miRTarBase mature

microRNAs (1):
hsa-miR-335-5p

microRNA set: NXF3
